# ETV2 (ETS variant transcription factor 2)

Organism: Homo sapiens
Source: ChEA3, ARCHS4 co-expression library
Content: the 300 genes whose expression follows the factor's most closely across public RNA-seq samples

Co-expressed genes (300):
DNAJB8 ABCD1P5 CBX3P9 PRKACG FGF6 FAM187B RRM2P2 GOLGA6L7 CFAP144P1 RNF151 GARIN5B PRR30 ACTL7B FTH1P23 HOMER2P2 SPPL2C FTH1P10 H1-7 CCDC188 ACTRT2 OR10J3 PRM3 SPATA3 PCSK4 CCDC185
GOLGA6L2 KIF2B GARIN6 TBC1D28 RPL38 RPL6P27 TMEM191C GOLGA6B PTENP1 TSSK2 TPPP2 TXNDC2 GOLGA6L10 SPATA31A1 GARIN3 GOLGA6D SPATA31F1 GOLGA6L22 GOLGA2P6 ADAM6 SLC25A1P3 GOLGA6L3P ABCC12 GARIN1B TRIM42
ATP5MC1P3 TBC1D3P2 HDAC1P1 SPATA31D5P EVX2 PTCHD3 SMCP TMEM191A HMGA1P3 FGF21 UBQLN3 NUP210P1 EIF4BP8 SPATA31A3 DHH HOMER2P1 SPATA31D1 TBC1D3P1 PFN3 DUSP21 GOLGA6L5P SPATA31C2 GTF2IP20 RNASEH1P2 SRRM5
GARIN4 GTF2IP12 COX5AP2 GOLGA6L6 PMS2 ACSBG2 PRM2 ACTRT1 IL22RA2 DNAJC4 OR2H1 ODF1 CCDC54 ACTL9 STPG3 TBC1D3B GOLGA6L17P MROH5 TMCO5B MOS SPATA31F2P VN1R32P NPIPB4 SPATA31E1 TMEM191B
SMKR1 CBX3P4 SPATA31A5 H1-9P UBQLNL AKR1B1P2 CABS1 BPIFA3 TBC1D3G TSSK1B FSCB UBL4B TNP1 SPATA31D3 MSH4 CST8 FNDC8 RPL6P29 TBC1D26 SPANXN5 PRSS37 SPATA31C1 NPIPB6 TCP11 PPP1R2C
HMGA1P8 MAGEA11 ELOA2 HLA-F CCDC196 TSSK6 PEX12P1 TTLL8 SPATA32 MEX3B SERPINA9 LRRC37A6P PROCA1 AKAP4 SUN5 SLFNL1 LELP1 TBC1D3F SPZ1 CASP12 CIMAP1D CCDC63 FAM238B NSUN4 WNT3A
OR7E156P KRT18P3 OR7E104P ETNK2 TSKS EPO MYH7B FUNDC2P2 PGK2 PAGE3 GTSF1L GOLGA6C SPATA31A6 H2AX ARL2BPP3 ZCCHC13 RPL35 MS4A14 DRICH1 HSPA1L NTN3 GARIN2 ATF4P4 DTX1 ZDHHC19
GML VDAC1P11 CLK2P1 TNXA PDSS1P2 LMNTD2 IFNL3 HMGB4 PRNT CALR3 CIMIP4 EFNA2 SLC6A10P NPIPB7 FNDC11 DPPA2 TP53TG3HP OR11K1P CNTF PRM1 VDAC1P1 NRARP CBY2 IQCF6 TPD52L3
LRRIQ4 LRTM3 SOCS1 ZMYND15 IRGC CMTM1 GIGYF2 HCN4 DNAJB3P NAP1L4P3 DNAAF3 TEKT5 WNT1 MAGEB3 FOXL2 RTP5 RGS22 H3C10 FAM186A FBXO39 AKAP1 TNFSF9 BOD1L2 RPS7 SPATC1
AGAP13P FGF16 THPO VCY VCY1B ASPDH EEF1GP8 TEX38 UBE2DNL SPATA19 PRSS58 TNN CTAGE1 IGLV10-67 WNT6 COX7BP2 SEBOX SPANXN1 SPEM1 KRT18P1 CD40 CABYR ST6GALNAC2 CCDC116 AXDND1
TNFRSF17 SOCS5P3 RAD21L1 KRT18P33 TLX1 UTF1 CXCR5 RPL31P57 GOLGA8F CAPZA3 MTRNR2L11 LRRC52 HDAC11 GOLGA8K MARCHF10 ATP5MC1P5 KNCN TRMT5 NUMBL EVX1 LRRC37A3 PMS2P3 RPL5P6 TMEM31 RPL6P30
TBC1D3H CPAP GOLGA8T NEFHP1 FOXO6 GARIN1A MADCAM1 CBX3P1 CARM1 ABCD1P3 SPRR2C NAT2 NT5DC4 CBX3P5 RNASE11 GOLGA6L4 SPDYE10 FOXI1 TBC1D3 CCDC187 GOLGA6A KRT33A STK32C CCL27 ZNF513
